Terlipressin
Homo sapiens, DSigDB

Evidence: text mining of abstracts

Genes named with it (4):
- ALB (albumin): PMID 22972083, 23543867, 21837734, 20074149, 21167235, 21334405
- AVPR1A (arginine vasopressin receptor 1A): PMID 21693329, 21312051, 23121213, 20931555, 24156092, 21080762
- NONO (non-POU domain containing octamer binding): PMID 23905079, 21929764, 21312051, 22565074, 21292065, 24151551
- SST (somatostatin): PMID 20738780, 20238318, 23278466, 23880574, 21264796
